Organism: Candida albicans SC5314
Source: Gene Ontology annotations
Aspect: cellular component
Evidence codes: IBA biological aspect of ancestor; IDA direct assay; IEA electronic annotation

Genes annotated directly (4):
- CAALFM_C204570WA (uncharacterized protein): is active in, IBA
- CAALFM_C500060CA (anaphase promoting complex subunit 4): is active in, IBA
- CAALFM_C602930WA (uncharacterized protein): is active in, IBA
- MAD2 (spindle checkpoint protein): located in, IDA PMID:31817479; IEA

Genes annotated directly: located in, IEA (32):
- CAALFM_C101300WA (uncharacterized protein)
- CAALFM_C102240WA (karyopherin beta)
- CAALFM_C105630CA (uncharacterized protein)
- CAALFM_C107690CA (importin-alpha export receptor)
- CAALFM_C108110WA (uncharacterized protein)
- CAALFM_C109840CA (uncharacterized protein)
- CAALFM_C201440CA (dynein light chain)
- CAALFM_C205220CA (uncharacterized protein)
- CAALFM_C205270WA (uncharacterized protein)
- CAALFM_C306440WA (FG-nucleoporin)
- CAALFM_C500150CA (karyopherin alpha)
- CAALFM_C503550WA (nucleoporin)
- CAALFM_CR00230WA (uncharacterized protein)
- CAALFM_CR02610CA (FG-nucleoporin)
- CLB2 (B-type cyclin)
- CRM1 (exportin)
- GLE1 (nucleoporin)
- GLE2 (RNA export factor)
- KAP120 (Kap120p)
- MLP1 (Mlp1p)
- NSP1 (FG-nucleoporin)
- NUP84 (Nup84p)
- NUP85 (Nup85p)
- PDR6 (Pdr6p)
- PR26 (proteasome regulatory particle base subunit)
- PRE6 (proteasome core particle subunit alpha 4)
- RNA1 (GTPase-activating protein)
- RPN1 (proteasome regulatory particle base subunit)
- RPN11
- RPN12
- SEH1 (Seh1p)
- TIF34 (translation initiation factor eIF3 subunit i)

GO term: nuclear periphery
The portion of the nuclear lumen proximal to the inner nuclear membrane.
Identifier: GO:0034399
Parent terms: is a cellular anatomical structure; part of nuclear lumen
